Organism: Drosophila melanogaster
Source: Gene Ontology annotations
Aspect: molecular function
Evidence codes: IBA biological aspect of ancestor; IDA direct assay; IEA electronic annotation

Genes annotated directly (6):
- msk (moleskin): enables, IDA PMID:23885126
- snRNA:U6:96Aa (small nuclear RNA U6 at 96A a): enables, IEA
- snRNA:U6:96Ab (small nuclear RNA U6 at 96A b): enables, IEA
- snRNA:U6:96Ac (small nuclear RNA U6 at 96A c): enables, IEA
- Snup (Snurportin): enables, IDA PMID:23885126
- U4-U6-60K (U4-U6 small nuclear riboprotein factor 60K): enables, IDA PMID:19285445; IBA

GO term: U4 snRNA binding
Binding to a U4 small nuclear RNA (U4 snRNA).
Identifier: GO:0030621
Parent terms: is a snRNA binding
